Organism: Rattus norvegicus
Source: Gene Ontology annotations
Aspect: biological process
Evidence codes: IBA biological aspect of ancestor; IDA direct assay; IEA electronic annotation; IMP mutant phenotype; ISO sequence orthology; ISS sequence or structural similarity

Genes annotated directly (21):
- Alcam (activated leukocyte cell adhesion molecule): involved in, ISS
- Flrt3 (fibronectin leucine rich transmembrane protein 3): involved in, IMP PMID:15485775; IEA; ISO
- Ctnnb1 (catenin beta 1): involved in, ISS; ISO
- Adcy10 (adenylate cyclase 10): involved in, IMP PMID:25009261
- Robo1 (roundabout guidance receptor 1): involved in, IMP PMID:26738857
- Sdc3 (syndecan 3): involved in, IDA PMID:9553134
- Impact (impact RWD domain protein): involved in, ISS; ISO
- Tsc22d4 (TSC22 domain family, member 4): involved in, ISS; ISO
- Csf1r (colony stimulating factor 1 receptor): involved in, IMP PMID:33450391
- Itga4 (integrin subunit alpha 4): involved in, IMP PMID:16181811
- S100b (S100 calcium binding protein B): involved in, IEA; ISO
- Bdnf (brain-derived neurotrophic factor): involved in, IDA PMID:8469387
- Bcan (brevican): involved in, IDA PMID:11208904
- Slit2 (slit guidance ligand 2): involved in, IMP PMID:26738857
- Bsg (basigin): involved in, ISS; IEA; ISO
- Nrn1 (neuritin 1): acts upstream of or within, ISO | involved in, IBA
- Postn (periostin): involved in, IMP PMID:24523534
- Snx32 (sorting nexin 32): involved in, IEA; ISO
- Tnn (tenascin N): involved in, IBA; ISO
- Tiam1 (TIAM Rac1 associated GEF 1): involved in, IMP PMID:20333299
- St8sia2 (ST8 alpha-N-acetyl-neuraminide alpha-2,8-sialyltransferase 2): involved in, IMP PMID:16887122

Genes annotated directly: acts upstream of or within, ISO (16):
- Aurka (aurora kinase A)
- Ddr1 (discoidin domain receptor tyrosine kinase 1)
- Emx1 (empty spiracles homeobox 1)
- Garem2 (GRB2 associated regulator of MAPK1 subtype 2)
- Jade2 (jade family PHD finger 2)
- Kdm1a (lysine demethylase 1A)
- Ndel1 (nudE neurodevelopment protein 1-like 1)
- Pak6 (p21 (RAC1) activated kinase 6)
- Plxna1 (plexin A1)
- Plxna3 (plexin A3)
- Prkcz (protein kinase C, zeta)
- Sema5a (semaphorin 5A)
- Sema5b (semaphorin 5B)
- Slitrk1 (SLIT and NTRK-like family, member 1)
- Spag6l (sperm associated antigen 6-like)
- Usp9x (ubiquitin specific peptidase 9, X-linked)

Genes annotated directly: involved in, ISO (4):
Cpne1, Eif2ak4, Flrt1, Prickle1

Further genes annotated to more specific terms (49):
- Auts2 (activator of transcription and developmental regulator AUTS2)
- C9orf72 (C9orf72, member of C9orf72-SMCR8 complex)
- Ccdc134 (coiled-coil domain containing 134)
- Cdk5 (cyclin-dependent kinase 5)
- Cdk5r1 (cyclin-dependent kinase 5 regulatory subunit 1)
- Cdkl3 (cyclin-dependent kinase-like 3)
- Clstn3 (calsyntenin 3)
- Cttn (cortactin)
- Cyfip1 (cytoplasmic FMR1 interacting protein 1)
- Cyfip2 (cytoplasmic FMR1 interacting protein 2)
- Dclk1 (doublecortin-like kinase 1)
- Dcx (doublecortin)
- Dvl1 (dishevelled segment polarity protein 1)
- Edn1 (endothelin 1)
- Edn2 (endothelin 2)
- Edn3 (endothelin 3)
- Ednra (endothelin receptor type A)
- Itgb1 (integrin subunit beta 1)
- Lamb2 (laminin subunit beta 2)
- Lhx2 (LIM homeobox 2)
- Llph (LLP homolog, long-term synaptic facilitation factor)
- Map1b (microtubule-associated protein 1B)
- Mapt (microtubule-associated protein tau)
- Mir124-1 (microRNA 124-1)
- Mir124-2 (microRNA 124-2)
- Mir124-3 (microRNA 124-3)
- Ndn (necdin, MAGE family member)
- Nlgn3 (neuroligin 3)
- Nrp1 (neuropilin 1)
- Nrp2 (neuropilin 2)
- Pou4f2 (POU class 4 homeobox 2)
- Pou4f3 (POU class 4 homeobox 3)
- Raph1 (Ras association (RalGDS/AF-6) and pleckstrin homology domains 1)
- Sema3a (semaphorin 3A)
- Sema3f (semaphorin 3F)
- Sema7a (semaphorin 7A (John Milton Hagen blood group))
- Sh3gl2 (SH3 domain containing GRB2 like 2, endophilin A1)
- Slc9a6 (solute carrier family 9 member A6)
- Slit1 (slit guidance ligand 1)
- Slit3 (slit guidance ligand 3)
- Smo (smoothened, frizzled class receptor)
- Spg11 (SPG11 vesicle trafficking associated, spatacsin)
- Ssna1 (SS nuclear autoantigen 1)
- Stk11 (serine/threonine kinase 11)
- Tmem108 (transmembrane protein 108)
- Ulk1 (unc-51 like autophagy activating kinase 1)
- Ulk2 (unc-51 like autophagy activating kinase 2)
- Vcl (vinculin)
- Wasf1 (WASP family member 1)

GO term: neuron projection extension
Long distance growth of a single neuron projection involved in cellular development. A neuron projection is a prolongation or process extending from a nerve cell, e.g. an axon or dendrite.
Identifier: GO:1990138
Synonyms: neuron process extension; neuron protrusion extension; neuronal cell projection extension
Parent terms: is a developmental cell growth; is a developmental growth involved in morphogenesis; part of neuron projection morphogenesis
Child terms with annotated genes: axon extension (46); dendrite extension (12); sympathetic neuron projection extension (6)
